Organism: Mus musculus
Source: Gene Ontology annotations
Aspect: cellular component
Evidence codes: IBA biological aspect of ancestor; IEA electronic annotation; ISO sequence orthology

Genes annotated directly (1):
- Arc (activity regulated cytoskeletal-associated protein): is active in, IBA; IEA; ISO | located in, ISO

GO term: virus-like capsid
A protein coat that surrounds nucleic acid to form a structure similar to a virus capsid. Virus-like capsids are non-infectious and are encoded by endogenous (non-viral) genes. Fly and tetrapod Arc (ancestrally-related to retrotransposon Gag) are examples of proteins that can self-assemble into capsid-like structures which encapsulate Arc mRNA and mediate the intercellular transmission of RNA.
Identifier: GO:0170047
Parent terms: is a cellular anatomical structure
